Phenotype: normal vegetative cell growth rate
Species: Schizosaccharomyces pombe
Database: PomBase single-locus phenotype annotations
Description: A cellular process phenotype in which cells elongate at a normal (i.e. indistinguishable from wild type) rate during the vegetative growth phase of the life cycle. Cell growth is the process in which a cell irreversibly increases in size over time by accretion and biosynthetic production of matter similar to that already present.
Identifier: FYPO:0006819
Parent terms: is a normal cellular process

Genes whose perturbation gives this phenotype (1):
- pin1 (peptidyl-prolyl cis-trans isomerase Pin1): pin1delta (deletion, cell growth assay) PMID:33410907
